# ELK1 (ETS transcription factor ELK1) (part 2 of 2)

Organism: Homo sapiens
Source: TFLink, small- and large-scale evidence

Targets, continued:
NDUFAF3, NDUFAF4, NDUFAF6, NDUFAF7, NDUFAF8, NDUFB1, NDUFB10, NDUFB3, NDUFB5, NDUFB6, NDUFB7, NDUFB9, NDUFC1, NDUFC2, NDUFC2-KCTD14, NDUFS1, NDUFS2, NDUFS3, NDUFS5, NDUFS7, NDUFV1, NDUFV3, NEBL, NECAB3, NECAP1,
NECAP2, NEDD1, NEDD4, NEDD8, NEDD8-MDP1, NEK11, NEK8, NELFB, NELFCD, NELFE, NEMP1, NEMP2, NETO1, NEU1, NEURL2, NEUROD4, NF1, NF2, NFATC2IP, NFATC3, NFE2, NFE2L1, NFIX, NFKB1, NFKB2,
NFKBIA, NFKBIB, NFKBIE, NFKBIL1, NFS1, NFX1, NFXL1, NFYA, NFYC, NGDN, NGLY1, NGRN, NHERF2, NHLRC3, NHP2, NHSL1, NIBAN2, NICN1, NIF3L1, NIFK, NINL, NIP7, NIPA2, NIPAL2, NIPAL3,
NIPAL4, NIPBL, NIT1, NKAIN4, NKAP, NKAPD1, NKIRAS1, NKRF, NKTR, NLGN2, NLK, NLRP6, NME1, NME2, NME3, NME6, NME7, NMNAT1, NMRAL1, NMRK1, NMT1, NMT2, NNMT, NOA1, NOAZFP,
NOC2L, NOC3L, NOC4L, NOL10, NOL11, NOL6, NOL7, NOL8, NOL9, NOLC1, NOM1, NONO, NOP10, NOP14, NOP16, NOP53, NOP56, NOP58, NOP9, NOSIP, NOTCH1, NOXA1, NOXO1, NPAS4, NPAT,
NPC1, NPEPPS, NPFF, NPHP3, NPHP4, NPHS1, NPIPB2, NPM3, NPRL2, NPRL3, NPW, NQO1, NR1D2, NR1H2, NR1H3, NR2C2, NR2C2AP, NR2F6, NR4A1, NR4A3, NR6A1, NRAS, NRBF2, NRBP2, NRDC,
NRDE2, NRF1, NRG2, NRL, NRP1, NRSN2, NSA2, NSD1, NSD2, NSL1, NSMAF, NSMCE1, NSMCE2, NSMCE4A, NSUN2, NSUN3, NSUN4, NSUN5, NSUN6, NSUN7, NT5C, NT5DC2, NT5DC3, NTAN1, NTAQ1,
NTHL1, NTMT1, NTN1, NTPCR, NUBP1, NUBP2, NUCB1, NUCB2, NUCLEOLIN, NUDC, NUDCD1, NUDCD2, NUDCD3, NUDT1, NUDT13, NUDT16L1, NUDT18, NUDT2, NUDT21, NUDT22, NUDT3, NUDT5, NUDT8, NUF2, NUFIP1,
NUMA1, NUMB, NUP107, NUP133, NUP153, NUP155, NUP160, NUP214, NUP35, NUP37, NUP42, NUP50, NUP54, NUP58, NUP62, NUP85, NUP88, NUP98, NUS1, NUTF2, NUTM1, NVL, NXPH3, NXT1, NXT2,
OARD1, OAZ1, OBI1, OBSCN-AS1, OCEL1, ODAD1, ODAD2, ODAD3, ODAD4, ODC1, ODF2, ODR4, OFD1, OGA, OGFOD1, OGFOD2, OGFOD3, OGG1, OGT, OMA1, OPA1, OPA3, OPLAH, OPN3, OPRL1,
OR10A5, OR14A16, OR2AT4, ORC1, ORC3, ORC4, ORC5, ORMDL2, ORMDL3, OS9, OSBP, OSBPL2, OSBPL7, OSCP1, OSER1, OSGEPL1, OSGIN2, OSMR, OSR2, OST4, OSTF1, OSTM1, OTUB1, OTUD1, OTUD4,
OTUD5, OTUD6B, OTUD7A, OTUD7B, OTULIN, OVCA2, OXA1L, OXLD1, OXNAD1, OXSM, P2RX1, P2RX4, P2RX6, P3H1, P3H2, P4HB, PAAF1, PAAT, PABIR1, PABPC1, PABPC4, PACS2, PACSIN2, PAF1, PAFAH1B2,
PAFAH2, PAIP2, PAK1IP1, PAK2, PALB2, PALS1, PAM, PAN3, PANK1, PANK3, PANK4, PANX1, PAPOLA, PAPSS1, PAQR4, PARD3B, PARD6A, PARD6B, PARG, PARK7, PARL, PARN, PARP1, PARP11, PARP3,
PARPBP, PARS2, PASK, PATJ, PATL1, PATZ1, PAWR, PAXBP1, PAXIP1, PAXX, PBRM1, PBX3, PC, PCBD2, PCBP1, PCBP2, PCCA, PCDH7, PCDH9, PCED1A, PCF11, PCGF1, PCID2, PCLAF, PCM1,
PCMTD1, PCMTD2, PCNP, PCNT, PCNX3, PCSK7, PCTP, PCYT1A, PDAP1, PDCD10, PDCD11, PDCD2, PDCD6, PDCD6IP, PDCD7, PDCL3, PDE10A, PDE11A, PDE12, PDE3B, PDE4A, PDE6D, PDE7A, PDE8A, PDF,
PDGFB, PDLIM1, PDLIM5, PDLIM7, PDRG1, PDS5A, PDS5B, PDSS1, PDXK, PDZD11, PDZD8, PEAK1, PEDS1, PEDS1-UBE2V1, PEF1, PEMT, PER1, PER2, PES1, PET100, PET117, PEX1, PEX10, PEX11A, PEX11B,
PEX12, PEX13, PEX16, PEX2, PEX26, PEX3, PEX39, PEX5, PEX5L, PEX6, PEX7, PFDN1, PFDN2, PFDN4, PFDN6, PFKFB1, PFKFB3, PFKL, PFKM, PFN1, PGAM5, PGAP2, PGAP3, PGAP4, PGAP6,
PGBD2, PGBD4, PGGT1B, PGK1, PGM2, PGM3, PGP, PGS1, PHAX, PHB1, PHB2, PHC2, PHF1, PHF12, PHF13, PHF20L1, PHF21A, PHF23, PHF5A, PHF7, PHGDH, PHGR1, PHKB, PHKG2, PHLDA3,
PHLDB3, PHLPP1, PHOSPHO2, PHRF1, PHTF2, PI16, PI4KA, PIAS3, PIAS4, PIBF1, PICALM, PICK1, PIDD1, PIERCE2, PIEZO1, PIF1, PIGB, PIGBOS1, PIGC, PIGF, PIGG, PIGH, PIGL, PIGM, PIGN,
PIGO, PIGT, PIGU, PIGV, PIGW, PIGZ, PIH1D1, PIH1D2, PIK3AP1, PIK3C2A, PIK3C3, PIK3CA, PIK3CD, PIK3R1, PIK3R2, PIK3R4, PIM1, PIM2, PIM3, PIMREG, PINK1, PIP4K2C, PIP4P1, PIP5KL1, PITHD1,
PITPNA, PITPNC1, PITPNM1, PJVK, PKD1, PKIB, PKIG, PKMYT1, PKN2, PKNOX1, PKP2, PLA2G15, PLAA, PLAAT4, PLAC8, PLAGL1, PLAGL2, PLAT, PLCB1, PLCG1, PLD3, PLEC, PLEK2, PLEKHA4, PLEKHA8,
PLEKHB2, PLEKHF2, PLEKHG2, PLEKHJ1, PLEKHM1, PLEKHO2, PLGRKT, PLK3, PLK4, PLOD1, PLOD3, PLPBP, PLPP6, PLRG1, PLS1, PLS3, PLSCR3, PLXDC2, PLXNA2, PLXNA3, PMM1, PMM2, PMPCA, PMPCB, PMVK,
PNISR, PNKD, PNKP, PNMT, PNN, PNPLA4, PNPLA7, PNPLA8, PNPO, POC1A, POC1B, POC1B-GALNT4, PODXL2, POFUT1, POFUT2, POGK, POGLUT1, POGLUT2, POGZ, POLA1, POLA2, POLD1, POLD3, POLD4, POLDIP2,
POLDIP3, POLE, POLE3, POLE4, POLG, POLG2, POLH, POLI, POLL, POLM, POLN, POLR1A, POLR1B, POLR1C, POLR1E, POLR1G, POLR2A, POLR2C, POLR2D, POLR2E, POLR2F, POLR2G, POLR2H, POLR2I, POLR2K,
POLR2M, POLR3A, POLR3B, POLR3C, POLR3D, POLR3GL, POLR3H, POLR3K, POLRMT, POM121, POM121C, POMGNT1, POMP, POMT2, POP4, POP5, POP7, POU2F3, POU4F1, PPAN, PPARD, PPCDC, PPDPF, PPEF1, PPFIA1,
PPFIA3, PPFIA4, PPHLN1, PPIA, PPIB, PPID, PPIG, PPIH, PPIL1, PPIL2, PPIL3, PPIL4, PPIP5K2, PPM1A, PPM1B, PPM1D, PPM1E, PPM1F, PPM1G, PPM1H, PPME1, PPP1CA, PPP1CB, PPP1R10, PPP1R11,
PPP1R12B, PPP1R12C, PPP1R13B, PPP1R14B, PPP1R15A, PPP1R15B, PPP1R16A, PPP1R35, PPP1R37, PPP1R3D, PPP1R8, PPP1R9B, PPP2CB, PPP2R1A, PPP2R2D, PPP2R3B, PPP2R3C, PPP2R5E, PPP3CC, PPP3R1, PPP4C, PPP4R3A, PPP5D1P, PPP6C, PPP6R1,
PPP6R3, PPRC1, PPTC7, PQBP1, PRADC1, PRAME, PRCC, PRCP, PRDM12, PRDM15, PRDM16, PRDM2, PRDM4, PRDX2, PRDX3, PRDX5, PRELID1, PRELID2, PRELID3B, PREPL, PREX1, PRH1, PRICKLE4, PRIM2, PRIMPOL,
PRKAB1, PRKAB2, PRKACB, PRKAG1, PRKAR1A, PRKCA, PRKCB, PRKCE, PRKCG, PRKCI, PRKCSH, PRKDC, PRKRIP1, PRL, PRMT1, PRMT3, PRMT5, PRMT6, PRMT7, PRMT9, PROKR1, PRORP, PROSER1, PROSER2, PROSER3,
PRP4K, PRPF18, PRPF19, PRPF3, PRPF31, PRPF38A, PRPF38B, PRPF4, PRPF40A, PRPF40B, PRPF6, PRPSAP1, PRR11, PRR12, PRR14, PRR14L, PRR29, PRR3, PRR4, PRRC2A, PRRC2B, PRRC2C, PRRG2, PRSS12, PRSS16,
PRSS27, PRTG, PRUNE1, PRUNE2, PRXL2B, PSCA, PSD4, PSEN1, PSENEN, PSKH1, PSMA1, PSMA4, PSMA5, PSMA6, PSMA7, PSMB1, PSMB10, PSMB3, PSMB4, PSMB7, PSMC1, PSMC2, PSMC3, PSMC3IP, PSMC4,
PSMC5, PSMC6, PSMD10, PSMD12, PSMD13, PSMD2, PSMD3, PSMD4, PSMD5, PSMD6, PSMD7, PSMD8, PSMD9, PSME2, PSME3, PSME3IP1, PSME4, PSMF1, PSMG3, PSRC1, PSTK, PTAR1, PTBP3, PTCD3, PTDSS1,
PTDSS2, PTEN, PTER, PTGES3L, PTGR2, PTGR3, PTGS2, PTK2, PTK2B, PTK6, PTMA, PTP4A2, PTP4A3, PTPA, PTPN1, PTPN12, PTPN18, PTPN23, PTPN4, PTPN6, PTPN9, PTPRD, PTPRE, PTPRN, PTPRS,
PTPRZ1, PTRH1, PTRH2, PTRHD1, PTS, PTTG1IP, PUDP, PUF60, PUM3, PURA, PURB, PUS1, PUS10, PUS7L, PUSL1, PWP1, PWWP2A, PWWP3A, PXMP2, PXN, PXT1, PYCR2, PYGO2, PYM1, PYROXD1,
QARS1, QNG1, QPCTL, QTGAL, R3HCC1L, R3HDM1, R3HDM2, RAB10, RAB11A, RAB11B, RAB11FIP1, RAB11FIP2, RAB1B, RAB24, RAB27A, RAB2A, RAB2B, RAB30, RAB32, RAB34, RAB3A, RAB3D, RAB3GAP2, RAB40C, RAB4A,
RAB4B, RAB5A, RAB5C, RAB5IF, RAB6A, RAB7A, RAB8A, RABEP1, RABGAP1, RABGAP1L, RABGEF1, RABGGTA, RABGGTB, RABIF, RABL2A, RABL2B, RABL6, RAC1, RAC3, RACGAP1, RACK1, RAD1, RAD17, RAD18, RAD21,
RAD23A, RAD23B, RAD50, RAD51, RAD51AP1, RAD51AP2, RAD51C, RAD52, RAD54B, RAD54L, RAD9A, RAE1, RAG1, RALA, RALB, RALGAPB, RALGDS, RALGPS1, RALY, RAMAC, RAN, RANBP1, RANBP10, RANBP2, RANBP9,
RANGAP1, RANGRF, RAP1B, RAP2A, RAP2C, RAPGEF1, RAPGEF2, RAPGEF6, RAPH1, RARA, RARS1, RARS2, RASA1, RASAL2, RASSF1, RASSF8, RAVER1, RB1, RB1CC1, RBAK, RBAK-RBAKDN, RBBP4, RBBP5, RBCK1, RBIS,
RBKS, RBL1, RBM12, RBM12B, RBM14, RBM15B, RBM17, RBM18, RBM19, RBM22, RBM25, RBM28, RBM3, RBM34, RBM38, RBM39, RBM42, RBM45, RBM47, RBM48, RBM4B, RBM6, RBM8A, RBMX2, RBMXL1,
RBPMS, RBSN, RC3H2, RCAN1, RCC1, RCC1L, RCCD1, RCE1, RCHY1, RCN2, RCOR1, RCSD1, RDH10, RDH13, RDH14, RECQL, RECQL4, RECQL5, REDIC1, RELA, RELCH, RELL1, RELL2, RELT, REPS1,
RER1, RERE, REST, RETREG1, RETSAT, REV1, REV3L, REX1BD, REXO1, REXO4, REXO5, RFC1, RFC2, RFC3, RFC4, RFC5, RFESD, RFLNA, RFNG, RFWD3, RFX1, RFX2, RFX3, RFX5, RFXANK,
RGL1, RGL2, RGP1, RGR, RGS20, RGS5, RGS9BP, RHBDD2, RHBDF1, RHCE, RHOA, RHOBTB2, RHOBTB3, RHOF, RHOQ, RHOT2, RHPN1, RIBC1, RIBC2, RIC1, RIC3, RIC8A, RIC8B, RICTOR, RIMKLB,
RIMOC1, RIN3, RING1, RINL, RINT1, RIOK1, RIOK3, RIOX1, RIPK2, RIPK4, RLIM, RMC1, RMDN1, RMND1, RMND5B, RMP64, RNASE4, RNASEH1, RNASEH2A, RNF113A, RNF115, RNF121, RNF126, RNF13, RNF130,
RNF139, RNF141, RNF151, RNF166, RNF167, RNF168, RNF181, RNF185, RNF187, RNF20, RNF207, RNF208, RNF212, RNF214, RNF216, RNF217, RNF224, RNF25, RNF34, RNF38, RNF41, RNF43, RNF5, RNF6, RNF7,
RNFT1, RNFT2, RNGTT, RNH1, RNMT, RNPEPL1, RNPS1, RO60, ROMO1, ROR2, RP2, RP9, RPA1, RPA2, RPA3, RPAIN, RPAP1, RPE, RPF1, RPF2, RPGR, RPGRIP1L, RPIA, RPL10, RPL10A,
RPL11, RPL12, RPL13, RPL13A, RPL14, RPL15, RPL17, RPL17-C18orf32, RPL18, RPL18A, RPL19, RPL21, RPL22L1, RPL23, RPL23A, RPL24, RPL26, RPL26L1, RPL27, RPL27A, RPL28, RPL29, RPL3, RPL30, RPL31,
RPL32, RPL34, RPL35, RPL35A, RPL36A, RPL36A-HNRNPH2, RPL36AL, RPL37, RPL37A, RPL38, RPL39, RPL3L, RPL4, RPL41, RPL6, RPL7A, RPL7L1, RPL8, RPLP2, RPN1, RPN2, RPP14, RPP38, RPP40, RPRD1B,
RPS10, RPS10-NUDT3, RPS11, RPS12, RPS13, RPS14, RPS15, RPS16, RPS17, RPS18, RPS19, RPS19BP1, RPS2, RPS20, RPS21, RPS24, RPS25, RPS26, RPS27, RPS27A, RPS27L, RPS3, RPS3A, RPS4X, RPS5,
RPS6, RPS6KA3, RPS6KB1, RPS6KB2, RPS6KC1, RPS7, RPSA, RPUSD2, RRAGA, RRAGC, RRAS, RRM1, RRM2, RRM2B, RRN3, RRP1, RRP12, RRP15, RRP1B, RRP36, RRP8, RRP9, RRS1, RSAD1, RSAD2,
RSBN1, RSF1, RSL1D1, RSL24D1, RSPH1, RSPH3, RSPH6A, RSPRY1, RSRC2, RSRP1, RSU1, RTEL1, RTEL1-TNFRSF6B, RTF2, RTKN, RTKN2, RTL10, RTL6, RTL8A, RTN4, RTRAF, RTTN, RUBCN, RUFY2, RUNDC1,
RUNX1T1, RUNX2, RUSF1, RUVBL1, RWDD1, RWDD2A, RWDD2B, RWDD3, RXRA, RXRB, RYK, S100A1, S100A10, S100A11, S100A2, S100PBP, SAAL1, SACK1A, SACK1G, SACK1H, SACM1L, SAE1, SAMD10, SAMD15, SAMD4B,
SAMD8, SAMM50, SAP130, SAP30, SAP30BP, SAPCD2, SAR1A, SAR1B, SARNP, SARS1, SARS2, SART1, SART3, SASS6, SAT1, SAXO1, SAXO2, SAXO6, SBK1, SBNO1, SBNO2, SCAF1, SCAF4, SCAF8, SCAMP1,
SCAMP2, SCAMP3, SCAMP4, SCAMP5, SCAND3, SCARB2, SCFD1, SCFD2, SCG2, SCG3, SCGB2B2, SCGN, SCLT1, SCLY, SCMH1, SCML1, SCN4B, SCN9A, SCNM1, SCO1, SCO2, SCRIB, SCRN2, SCRN3, SCRT1,
SCYL2, SCYL3, SDAD1, SDCCAG8, SDE2, SDF2, SDF2L1, SDF4, SDHAF1, SDHAF2, SDHAF3, SDHB, SDHC, SDHD, SDR39U1, SDR42E1, SDSL, SEC11A, SEC11C, SEC13, SEC14L1, SEC16A, SEC22B, SEC22C, SEC23B,
SEC23IP, SEC24A, SEC24B, SEC24C, SEC31A, SEC61A1, SEC61A2, SEC61B, SEC61G, SEC63, SECISBP2, SECISBP2L, SEH1L, SEL1L, SELENOH, SELENOK, SELENOS, SEMA3B, SEMA4B, SEMA4F, SENP1, SENP2, SENP3, SENP3-EIF4A1, SENP5,
SENP7, SEPTIN10, SEPTIN2, SEPTIN7, SEPTIN9, SERBP1, SERINC1, SERINC2, SERINC3, SERINC4, SERINC5, SERP1, SERPINB1, SERPINB8, SERPINB9, SERPINH1, SERPINI1, SERTAD1, SERTAD3, SET, SETD2, SETD4, SETD5, SETD6, SETD9,
SETDB1, SETDB2, SETMAR, SETX, SF1, SF3A1, SF3A2, SF3A3, SF3B1, SF3B2, SF3B3, SF3B4, SF3B5, SF3B6, SFI1, SFR1, SFRP2, SFSWAP, SFT2D1, SFT2D2, SFT2D3, SFTA2, SFXN1, SFXN3, SGF29,
SGK1, SGK3, SGMS1, SGO1, SGO2, SGPL1, SGSM2, SGTA, SH2B1, SH2D3A, SH2D5, SH2D6, SH3BGR, SH3BP1, SH3BP5L, SH3D19, SH3GL1, SH3YL1, SHANK2, SHARPIN, SHB, SHC1, SHC4, SHISA5, SHKBP1,
SHLD1, SHLD2, SHLD3, SHMT1, SHOC2, SHPK, SHPRH, SHQ1, SIAH1, SIGIRR, SIGMAR1, SIK2, SIKE1, SIL1, SIM2, SIN3A, SINHCAF, SIPA1, SIPA1L1, SIPA1L3, SIRT1, SIRT2, SIRT3, SIRT4, SIRT5,
SIRT6, SIX5, SKA1, SKA2, SKA3, SKI, SKIC2, SKIC8, SKIL, SKP2, SLAIN2, SLBP, SLC11A2, SLC12A1, SLC12A2, SLC12A7, SLC12A8, SLC14A1, SLC15A4, SLC16A13, SLC16A3, SLC16A6, SLC17A2, SLC17A7, SLC1A5,
SLC20A1, SLC20A2, SLC24A1, SLC25A10, SLC25A11, SLC25A13, SLC25A14, SLC25A15, SLC25A16, SLC25A19, SLC25A20, SLC25A24, SLC25A25, SLC25A26, SLC25A3, SLC25A32, SLC25A36, SLC25A38, SLC25A39, SLC25A4, SLC25A40, SLC25A42, SLC25A44, SLC25A45, SLC25A46,
SLC25A5, SLC25A53, SLC25A6, SLC26A11, SLC26A2, SLC26A6, SLC27A2, SLC27A4, SLC27A5, SLC29A2, SLC2A6, SLC2A8, SLC30A1, SLC30A5, SLC30A6, SLC30A7, SLC30A9, SLC31A1, SLC33A1, SLC33A2, SLC34A1, SLC35A4, SLC35A5, SLC35B3, SLC35B4,
SLC35C1, SLC35D1, SLC35E1, SLC35E3, SLC35F5, SLC35F6, SLC35G1, SLC35H1, SLC36A1, SLC37A3, SLC38A1, SLC38A10, SLC38A12, SLC38A6, SLC39A11, SLC39A13, SLC39A3, SLC39A4, SLC39A6, SLC39A7, SLC39A8, SLC39A9, SLC43A1, SLC43A2, SLC44A1,
SLC45A4, SLC49A4, SLC4A10, SLC4A11, SLC4A1AP, SLC4A2, SLC4A7, SLC50A1, SLC52A2, SLC5A3, SLC60A2, SLC68A1, SLC6A14, SLC6A19, SLC6A4, SLC6A6, SLC75A1, SLC7A11, SLC7A6, SLC7A6OS, SLC7A7, SLC9A6, SLC9A8, SLC9D1, SLCO4A1,
SLCO4C1, SLIRP, SLIRP-OT1, SLK, SLMAP, SLTM, SLU7, SLX4, SLX4IP, SLX9, SMAD5, SMAD6, SMAP1, SMARCA4, SMARCA5, SMARCAD1, SMARCC1, SMARCC2, SMARCD2, SMC1A, SMC1B, SMC2, SMC4, SMC5, SMC6,
SMCHD1, SMCO4, SMCR8, SMG5, SMG7, SMG8, SMG9, SMIM10, SMIM10L1, SMIM13, SMIM14, SMIM15, SMIM26, SMIM5, SMIM7, SMIM8, SMNDC1, SMO, SMPD2, SMPD3, SMTN, SMU1, SMUG1, SMURF1, SMYD2,
SNAI1, SNAP23, SNAP29, SNAP47, SNAPC2, SNAPC3, SNAPC4, SNAPC5, SNAPIN, SND1, SNF8, SNIP1, SNRNP200, SNRNP25, SNRNP27, SNRNP35, SNRPA, SNRPA1, SNRPB, SNRPB2, SNRPC, SNRPD1, SNRPD2, SNRPD3, SNRPE,
SNRPG, SNTB2, SNTG2, SNU13, SNUPN, SNW1, SNX1, SNX10, SNX11, SNX12, SNX13, SNX14, SNX15, SNX16, SNX17, SNX18, SNX19, SNX24, SNX25, SNX27, SNX29, SNX3, SNX30, SNX33, SNX4,
SNX5, SNX7, SNX8, SNX9, SOCS1, SOCS3, SOCS4, SOCS5, SOCS7, SOD1, SOD2, SON, SOS1, SOST, SOWAHC, SOX12, SOX6, SP1, SP110, SP140L, SP2, SP3, SP4, SP7, SP8,
SPACA5, SPAG16, SPAG6, SPAG7, SPAG8, SPAG9, SPAST, SPATA17, SPATA2, SPATA24, SPATA2L, SPATA33, SPATA4, SPATA6, SPCS1, SPCS3, SPEN, SPG11, SPG21, SPG7, SPHK2, SPICE1, SPIDR, SPIN3, SPIN4,
SPINK13, SPINK4, SPINT2, SPOPL, SPOUT1, SPPL2A, SPPL2B, SPRED2, SPRING, SPRR2D, SPRYD3, SPSB2, SPSB3, SPTA1, SPTAN1, SPTBN1, SPTLC1, SPTLC2, SPTY2D1, SQLE, SQOR, SQSTM1, SRA1, SRBD1, SRCAP,
SRCIN1, SRD5A1, SREBF1, SREK1, SRF, SRFBP1, SRGAP1, SRGAP3, SRP14, SRP19, SRP54, SRPRA, SRRM2, SRRM3, SRRT, SRSF1, SRSF11, SRSF2, SRSF4, SRSF5, SRSF7, SRSF9, SS18L1, SSB, SSBP1,
SSBP2, SSBP4, SSH1, SSH2, SSNA1, SSR2, SSR3, SSR4, SSRP1, SSU72, ST13, ST20, ST3GAL1, ST3GAL2, ST7, ST7L, STAG1, STAM2, STAMBP, STAP2, STARD10, STARD3, STARD7, STAT1, STAT2,
STAT3, STAT5B, STAT6, STAU1, STC2, STEAP1, STEEP1, STIL, STIM1, STIM2, STING1, STIP1, STK10, STK11IP, STK16, STK24, STK25, STK3, STK32B, STK32C, STK35, STK36, STK38L, STK4, STK40,
STKLD1, STMN3, STMP1, STN1, STOM, STOML1, STOML2, STON2, STPG2, STRADA, STRAP, STRIP1, STRN, STUB1, STX10, STX12, STX16, STX16-NPEPL1, STX4, STX6, STXBP1, STXBP3, STXBP4, STYXL1, SUB1,
SUCLA2, SUDS3, SUFU, SUGCT, SUGP1, SUGP2, SUGT1, SULF2, SUMF2, SUMO1, SUMO2, SUMO3, SUN2, SUPT16H, SUPT20H, SUPT3H, SUPT4H1, SUPT5H, SUPT6H, SUPT7L, SURF2, SURF4, SURF6, SUSD1, SUZ12,
SVBP, SWT1, SYAP1, SYCE2, SYCE3, SYCP2, SYDE2, SYF2, SYMPK, SYN1, SYNCRIP, SYNGAP1, SYNGR1, SYNGR4, SYNJ1, SYNJ2, SYNRG, SYP, SYPL1, SYS1, SYS1-DBNDD2, SYT11, SYT5, SYT7, SYTL2,
SYVN1, SZRD1, SZT2, TAB3, TACC1, TACC3, TACO1, TACSTD2, TADA1, TADA3, TAF1, TAF10, TAF11, TAF12, TAF13, TAF1A, TAF1B, TAF1C, TAF1D, TAF2, TAF3, TAF5L, TAF6, TAF7, TAF8,
TAF9, TAGLN, TAMM41, TANC1, TANGO2, TANK, TAOK1, TAOK3, TAP1, TARBP1, TARDBP, TARS1, TARS2, TAS1R1, TAS2R14, TASOR2, TASP1, TATDN1, TATDN2, TATDN3, TAX1BP1, TAX1BP3, TBC1D10B, TBC1D10C, TBC1D13,
TBC1D15, TBC1D16, TBC1D17, TBC1D2, TBC1D22A, TBC1D23, TBC1D25, TBC1D31, TBC1D7, TBC1D8, TBC1D9B, TBCC, TBCD, TBCE, TBCEL, TBK1, TBL1X, TBL3, TBP, TBPL1, TBR1, TBX1, TBX18, TBX2, TBX3,
TBX4, TBX6, TCEA1, TCEA2, TCEANC, TCEANC2, TCF12, TCF19, TCF25, TCF3, TCF7, TCOF1, TCP1, TCP11L1, TCTA, TCTN3, TDG, TDP1, TDP2, TDRD7, TEAD1, TEAD3, TECPR1, TECPR2, TEDC1,
TEDC2, TEFM, TEN1, TENT2, TENT4A, TENT5A, TEP1, TEPSIN, TERF1, TERF2, TERF2IP, TES, TESK1, TEX10, TEX14, TEX2, TEX22, TEX9, TFAM, TFAP2A, TFAP4, TFB1M, TFB2M, TFCP2, TFE3,
TFG, TFIP11, TFPT, TFRC, TGDS, TGFB2, TGFBI, TGFBR2, TGS1, THADA, THAP1, THAP10, THAP11, THAP12, THAP2, THAP4, THAP5, THAP6, THAP7, THAP8, THEM4, THEM6, THG1L, THOC1, THOC5,
THOC6, THOP1, THRAP3, THSD4, THUMPD2, THUMPD3, TIAL1, TICAM2, TIGD1, TIGD2, TIGD4, TIGD5, TIGD6, TIGD7, TIMCC, TIMM10, TIMM10B, TIMM13, TIMM17A, TIMM21, TIMM23, TIMM23B, TIMM29, TIMM8B, TIMMDC1,
TINF2, TIPARP, TIPE1, TIPIN, TIPRL, TJP3, TK1, TK2, TKFC, TLCD1, TLCD3B, TLE3, TLE4, TLN1, TLN2, TLNRD1, TLR9, TM2D1, TM2D2, TM2D3, TM4SF1, TM4SF19, TM7SF3, TM9SF1, TM9SF2,
TM9SF3, TM9SF4, TMA16, TMA7, TMBIM1, TMBIM4, TMBIM6, TMC7, TMC8, TMCC1, TMCO1, TMCO4, TMCO6, TMED1, TMED10, TMED2, TMED3, TMED5, TMED7, TMED8, TMEM101, TMEM102, TMEM105, TMEM106C, TMEM11,
TMEM115, TMEM116, TMEM120A, TMEM120B, TMEM126A, TMEM127, TMEM128, TMEM129, TMEM134, TMEM135, TMEM138, TMEM141, TMEM143, TMEM145, TMEM147, TMEM14A, TMEM14B, TMEM161B, TMEM164, TMEM167A, TMEM175, TMEM179B, TMEM18, TMEM181, TMEM184C,
TMEM185B, TMEM186, TMEM187, TMEM198, TMEM201, TMEM203, TMEM205, TMEM208, TMEM209, TMEM214, TMEM216, TMEM218, TMEM222, TMEM223, TMEM230, TMEM232, TMEM234, TMEM238, TMEM245, TMEM247, TMEM248, TMEM250, TMEM256, TMEM256-PLSCR3, TMEM258,
TMEM259, TMEM267, TMEM268, TMEM33, TMEM35B, TMEM38A, TMEM39A, TMEM41B, TMEM43, TMEM50B, TMEM52, TMEM53, TMEM59, TMEM60, TMEM62, TMEM63A, TMEM67, TMEM68, TMEM69, TMEM70, TMEM79, TMEM87A, TMEM94, TMEM9B, TMF1,
TMLHE, TMTC3, TMUB1, TMUB2, TMX1, TMX2, TMX3, TNF, TNFAIP1, TNFRSF10B, TNFRSF12A, TNFRSF19, TNFRSF1A, TNFSF9, TNIK, TNIP2, TNKS, TNKS2, TNNI3K, TNPO3, TNRC18, TNRC6A, TNRC6B, TNRC6C, TOB2,
TOGARAM1, TOLLIP, TOM1L2, TOMM20, TOMM20L, TOMM22, TOMM40, TOMM5, TOMM6, TOMM7, TONSL, TOP1, TOP1MT, TOP2A, TOP3A, TOP3B, TOPBP1, TOR1A, TOR1AIP1, TOR1AIP2, TOR1B, TOR2A, TOR4A, TOX4, TP53BP1,
TP53BP2, TP53I13, TP53RK, TP53TG5, TPD52L2, TPGS1, TPH2, TPK1, TPM1, TPM3, TPM4, TPMT, TPP2, TPR, TPRG1L, TPRKB, TPRN, TPST1, TPT1, TPX2, TRA2B, TRAF3, TRAF4, TRAF6, TRAF7,
TRAFD1, TRAIP, TRAM1, TRAM2, TRAPPC1, TRAPPC10, TRAPPC12, TRAPPC13, TRAPPC14, TRAPPC2, TRAPPC2B, TRAPPC4, TRAPPC6A, TRAPPC6B, TRAPPC8, TRAPPC9, TRDV3, TRIAP1, TRIB3, TRIM11, TRIM13, TRIM15, TRIM16, TRIM16L, TRIM21,
TRIM24, TRIM25, TRIM26, TRIM27, TRIM28, TRIM29, TRIM33, TRIM35, TRIM37, TRIM39, TRIM4, TRIM41, TRIM44, TRIM46, TRIM52, TRIM56, TRIM66, TRIM67, TRIM69, TRIM7, TRIM8, TRIO, TRIP10, TRIP11, TRIP12,
TRIP13, TRIP4, TRIP6, TRIR, TRMO, TRMT1, TRMT10A, TRMT10C, TRMT11, TRMT112, TRMT13, TRMT1L, TRMT2A, TRMT44, TRMT6, TRMT61A, TRMT61B, TRMU, TRNAU1AP, TRNT1, TRPC4AP, TRPC7, TRPM3, TRPM7, TRPT1,
TRUB2, TSACC, TSC2, TSC22D1, TSC22D2, TSEN15, TSEN2, TSEN34, TSEN54, TSFM, TSG101, TSGA10, TSHZ1, TSLIG1, TSLIG2, TSLIG3A, TSLIG3B, TSLIG3C, TSN, TSNARE1, TSNAX, TSNAX-DISC1, TSNAXIP1, TSPAN10, TSPAN17,
TSPAN31, TSPAN4, TSPAN6, TSPOAP1, TSPYL2, TSR1, TSR3, TSSC4, TSSK3, TSSK6, TSTD2, TTC1, TTC13, TTC14, TTC16, TTC17, TTC21B, TTC23, TTC23L, TTC32, TTC33, TTC39A, TTC39B, TTC4, TTC5,
TTC6, TTC7A, TTC9C, TTF1, TTF2, TTI1, TTI2, TTK, TTLL12, TTLL5, TTPAL, TUBA4A, TUBB2A, TUBB4B, TUBD1, TUBG1, TUBGCP2, TUBGCP3, TUBGCP4, TUBGCP6, TUFM, TUFT1, TULP2, TULP4, TUSC2,
TUSC3, TUT1, TUT7, TVP23B, TWF1, TWF2, TWNK, TXLNA, TXN2, TXNDC11, TXNDC12, TXNDC17, TXNIP, TXNL1, TXNL4B, TXNRD1, TYW1B, TYW2, TYW5, TZMP1, U2AF1L4, U2AF2, U2SURP, UBA2, UBA5,
UBA52, UBA6, UBAC1, UBALD1, UBALD2, UBAP2, UBAP2L, UBASH3A, UBC, UBE2B, UBE2D3, UBE2E1, UBE2E2, UBE2E3, UBE2F, UBE2F-SCLY, UBE2G2, UBE2H, UBE2I, UBE2J2, UBE2K, UBE2L3, UBE2M, UBE2N, UBE2O,
UBE2Q1, UBE2Q2, UBE2S, UBE2T, UBE2V1, UBE2V2, UBE2Z, UBE3A, UBE3B, UBE3C, UBE4A, UBE4B, UBFD1, UBIAD1, UBL4A, UBL5, UBL7, UBLCP1, UBN2, UBOX5, UBP1, UBQLN1, UBQLN4, UBR1, UBR2,
UBR3, UBR4, UBR5, UBR7, UBTD2, UBTF, UBXN1, UBXN10, UBXN11, UBXN2A, UBXN2B, UBXN4, UBXN6, UBXN8, UCHL5, UCK1, UCKL1, UCP2, UEVLD, UFC1, UFD1, UFL1, UFM1, UFSP1, UFSP2,
UGCG, UGGT1, UGGT2, UHRF2, UIMC1, ULK2, ULK3, ULK4, UMAD1, UMPS, UNC13D, UNC45A, UNC50, UNC79, UNK, UPF1, UPF2, UPF3A, UPP2, UQCC1, UQCC4, UQCC5, UQCC6, UQCR10, UQCR11,
UQCRH, UQCRQ, URB1, URB2, URI1, URM1, UROS, USB1, USE1, USF1, USF2, USF3, USP1, USP11, USP15, USP16, USP19, USP20, USP22, USP24, USP25, USP28, USP3, USP30, USP31,
USP32, USP33, USP34, USP35, USP36, USP37, USP38, USP39, USP4, USP40, USP42, USP43, USP48, USP54, USP6NL, USP8, USP9X, USPL1, UTP11, UTP14A, UTP15, UTP18, UTP23, UTP25, UTP3,
UTP4, UTP6, UVRAG, UVSSA, UXT, VAC14, VAMP3, VAMP7, VAPB, VARS1, VARS2, VASN, VASP, VAV1, VAV2, VCF1, VCL, VCPIP1, VCPKMT, VDAC3, VEZF1, VIL1, VIPAS39, VIRMA, VMA12,
VMA21, VMA22, VMAC, VMP1, VOPP1, VPS11, VPS13B, VPS13C, VPS13D, VPS16, VPS18, VPS25, VPS26B, VPS26C, VPS28, VPS29, VPS33A, VPS33B, VPS36, VPS37B, VPS37C, VPS41, VPS4A, VPS4B, VPS50,
VPS51, VPS52, VPS53, VPS72, VPS8, VPS9D1, VRK1, VRK3, VRTN, VTA1, VTI1A, VTI1B, VWA3B, VWA7, VWA8, WAC, WAPL, WARS1, WAS, WASF1, WASHC2A, WASHC2C, WASHC3, WASHC4, WASHC5,
WASL, WBP1, WBP11, WBP1L, WBP2, WDCP, WDFY1, WDFY2, WDHD1, WDPCP, WDR1, WDR11, WDR18, WDR24, WDR25, WDR26, WDR27, WDR3, WDR31, WDR33, WDR35, WDR36, WDR37, WDR38, WDR4,
WDR41, WDR43, WDR44, WDR45, WDR45B, WDR46, WDR48, WDR53, WDR55, WDR59, WDR5B, WDR62, WDR70, WDR73, WDR74, WDR75, WDR77, WDR81, WDR82, WDR83, WDR83OS, WDR87, WDR89, WDR90, WDR93,
WDTC1, WEE1, WFDC3, WFIKKN1, WHR1, WIPF2, WIPI2, WIZ, WNK1, WRAP53, WRAP73, WRNIP1, WSB1, WSCD1, WSCD2, WWC1, WWC2, WWP1, WWP2, WWTR1, XAB2, XIAP, XKR6, XKR9, XPC,
XPNPEP3, XPO5, XPO6, XPOT, XRCC2, XRCC3, XRCC4, XRCC5, XRCC6, XRN1, XRN2, XTBD1, XYLB, XYLT2, YAE1, YAF2, YARS1, YBEY, YBX1, YBX2, YBX3, YDJC, YEATS2, YIF1A, YIF1B,
YIPF1, YIPF2, YIPF3, YIPF4, YIPF5, YIPF7, YJU2, YJU2B, YKT6, YLPM1, YME1L1, YPEL1, YPEL3, YRDC, YTHDC1, YTHDF2, YTHDF3, YWHAB, YWHAE, YWHAG, YWHAQ, YWHAZ, YY1AP1, ZAR1L, ZBED1,
ZBED11, ZBED5, ZBED6, ZBED8L, ZBP1, ZBTB1, ZBTB11, ZBTB14, ZBTB17, ZBTB21, ZBTB24, ZBTB25, ZBTB26, ZBTB3, ZBTB34, ZBTB35, ZBTB37, ZBTB38, ZBTB4, ZBTB40, ZBTB41, ZBTB43, ZBTB45, ZBTB46, ZBTB48,
ZBTB49, ZBTB5, ZBTB6, ZBTB7B, ZBTB9, ZC2HC1C, ZC3H10, ZC3H11A, ZC3H13, ZC3H15, ZC3H18, ZC3H3, ZC3H4, ZC3H7A, ZC3HC1, ZCCHC14, ZCCHC24, ZCCHC4, ZCCHC7, ZCCHC9, ZCRB1, ZCWPW1, ZCWPW2, ZDHHC12, ZDHHC13,
ZDHHC14, ZDHHC21, ZDHHC4, ZDHHC5, ZDHHC6, ZDHHC7, ZDHHC8, ZER1, ZFAND1, ZFAND2A, ZFAND3, ZFAND4, ZFAND6, ZFAT, ZFC3H1, ZFHX2, ZFP1, ZFP14, ZFP3, ZFP36, ZFP36L1, ZFP37, ZFP62, ZFP64, ZFP69,
ZFP91, ZFP91-CNTF, ZFPL1, ZFPM2, ZFR, ZFTRAF1, ZFYVE1, ZFYVE16, ZFYVE19, ZFYVE21, ZFYVE27, ZFYVE28, ZFYVE9, ZGPAT, ZGRF1, ZHX1-C8orf76, ZHX2, ZIC1, ZIC2, ZKSCAN1, ZKSCAN2, ZKSCAN3, ZKSCAN4, ZKSCAN5, ZKSCAN8,
ZMAT3, ZMAT5, ZMIZ1, ZMPSTE24, ZMYND12, ZMYND8, ZNF10, ZNF101, ZNF106, ZNF107, ZNF112, ZNF117, ZNF12, ZNF121, ZNF133, ZNF134, ZNF136, ZNF138, ZNF140, ZNF141, ZNF142, ZNF143, ZNF148, ZNF155, ZNF16,
ZNF160, ZNF165, ZNF174, ZNF175, ZNF18, ZNF180, ZNF181, ZNF182, ZNF184, ZNF189, ZNF19, ZNF197, ZNF2, ZNF20, ZNF200, ZNF202, ZNF205, ZNF207, ZNF213, ZNF215, ZNF217, ZNF221, ZNF222, ZNF223, ZNF224,
ZNF225, ZNF226, ZNF227, ZNF229, ZNF23, ZNF230, ZNF232, ZNF233, ZNF234, ZNF235, ZNF236, ZNF239, ZNF24, ZNF25, ZNF250, ZNF251, ZNF256, ZNF26, ZNF260, ZNF263, ZNF266, ZNF268, ZNF274, ZNF276, ZNF277,
ZNF281, ZNF283, ZNF284, ZNF286A, ZNF3, ZNF302, ZNF311, ZNF316, ZNF317, ZNF318, ZNF319, ZNF32, ZNF324, ZNF324B, ZNF329, ZNF333, ZNF335, ZNF337, ZNF33A, ZNF34, ZNF343, ZNF346, ZNF347, ZNF35, ZNF350,
ZNF354A, ZNF367, ZNF383, ZNF384, ZNF394, ZNF396, ZNF397, ZNF398, ZNF407, ZNF408, ZNF410, ZNF414, ZNF416, ZNF419, ZNF420, ZNF425, ZNF432, ZNF433, ZNF436, ZNF438, ZNF44, ZNF45, ZNF460, ZNF461, ZNF470,
ZNF473, ZNF485, ZNF487, ZNF490, ZNF496, ZNF497, ZNF500, ZNF501, ZNF507, ZNF510, ZNF511, ZNF511-PRAP1, ZNF512, ZNF513, ZNF514, ZNF517, ZNF518A, ZNF519, ZNF524, ZNF528, ZNF529, ZNF530, ZNF544, ZNF547, ZNF548,
ZNF549, ZNF550, ZNF551, ZNF554, ZNF557, ZNF558, ZNF561, ZNF562, ZNF564, ZNF567, ZNF568, ZNF57, ZNF570, ZNF572, ZNF575, ZNF579, ZNF580, ZNF581, ZNF582, ZNF584, ZNF585A, ZNF585B, ZNF586, ZNF587B, ZNF589,
ZNF592, ZNF593, ZNF594, ZNF596, ZNF597, ZNF598, ZNF599, ZNF605, ZNF606, ZNF609, ZNF616, ZNF620, ZNF621, ZNF622, ZNF623, ZNF624, ZNF627, ZNF629, ZNF639, ZNF644, ZNF646, ZNF649, ZNF652, ZNF653, ZNF654,
ZNF655, ZNF664, ZNF668, ZNF669, ZNF670, ZNF670-ZNF695, ZNF671, ZNF672, ZNF678, ZNF680, ZNF684, ZNF687, ZNF689, ZNF691, ZNF692, ZNF695, ZNF696, ZNF697, ZNF7, ZNF70, ZNF700, ZNF701, ZNF707, ZNF709, ZNF717,
ZNF721, ZNF736, ZNF74, ZNF740, ZNF746, ZNF75A, ZNF764, ZNF766, ZNF768, ZNF773, ZNF774, ZNF776, ZNF778, ZNF780A, ZNF783, ZNF785, ZNF786, ZNF787, ZNF79, ZNF790, ZNF791, ZNF792, ZNF805, ZNF81, ZNF821,
ZNF823, ZNF829, ZNF830, ZNF837, ZNF839, ZNF84, ZNF841, ZNF846, ZNF850, ZNF860, ZNF865, ZNF875, ZNF888, ZNF891, ZNFX1, ZNHIT1, ZNHIT2, ZNRD2, ZNRF2, ZPR1, ZRANB2, ZSCAN12, ZSCAN16, ZSCAN20, ZSCAN21,
ZSCAN22, ZSCAN25, ZSCAN29, ZSCAN30, ZSCAN31, ZSCAN32, ZSCAN5A, ZSCAN9, ZSWIM3, ZSWIM4, ZSWIM6, ZSWIM7, ZSWIM8, ZSWIM9, ZW10, ZWILCH, ZYX, ZZEF1, ZZZ3
